Degeneration of intervertebral disc
Homo sapiens, Enrichr library PheWeb 2019

Set type: genes mapped to variants associated with a trait
Resource: http://pheweb.sph.umich.edu/

Genes (26):
ZBTB20, FHIT, GABRG2, ABCA3, CLEC18A, MRPL1, RAB11FIP2, PCSK6, FOXN3, CDH9, SLC13A1, KCNS3, NALF1, XYLB, RP11-389E17.1, CACNA2D3, EOLA2, GRIN3A, GAS2, FYB1, CNTN5, DTNBP1, AC022431.2, CPPED1, SPOCK3,
ABCB11
